immunodeficiency 25
Xenopus laevis, Alliance of Genome Resources disease annotations

A T cell deficiency characterized by decreased T cell counts, normal B cell counts, and eosinophilia that has material basis in homozygous or compound heterozygous mutation in the CD247 gene on chromosome 1q24.2.

Identifier: DOID:0111942
Synonyms: CD247-related disorder; IMD25; immunodeficiency due to defect in CD3-zeta
Parent terms: is a autosomal recessive disease; is a T cell deficiency
Evidence codes: IEA electronic annotation

Associated genes (2):
- cd247.S (CD247 molecule S homeolog): implicated via orthology, IEA based on CD247 (Hsa)
- cd247.L (CD247 molecule L homeolog): implicated via orthology, IEA based on CD247 (Hsa)
